Organism: Danio rerio
Source: Alliance of Genome Resources curated wild-type expression
Aspect: zebrafish anatomy

Genes expressed here (14):
- actn3a (actinin alpha 3a): (Larval:Day 5, RNA in situ) PMID:22253474
- mdga2a (MAM domain containing glycosylphosphatidylinositol anchor 2a): (Larval:Protruding-mouth, immunohistochemistry) PMID:25572423
- myha (myosin, heavy chain a): (Hatching:Pec-fin, RNA in situ) PMID:24523292; (Larval:Protruding-mouth, RNA in situ) PMID:24523292
- msc (musculin (activated B-cell factor-1)): (Larval:Protruding-mouth, RNA in situ) PMID:21347725
- thbs4b (thrombospondin 4b): (Larval:Protruding-mouth, immunohistochemistry) PMID:24941943
- smyhc1 (slow myosin heavy chain 1): (Larval:Day 4, RNA in situ) PMID:18480160
- myod1 (myogenic differentiation 1): (Larval:Protruding-mouth, RNA in situ) PMID:26042028
- tnnc1b (troponin C type 1b (slow)): (Larval:Day 4, RNA in situ) PMID:18480160
- myhz2 (myosin, heavy polypeptide 2, fast muscle specific): (Larval:Protruding-mouth, RNA in situ) PMID:24523292; (Hatching:Pec-fin, RNA in situ) PMID:24523292
- ttn.2 (titin, tandem duplicate 2): (Larval:Protruding-mouth, RNA in situ) PMID:12397114
- smyhc2 (slow myosin heavy chain 2): (Larval:Protruding-mouth, RNA in situ) PMID:33958316; (Larval:Day 4, RNA in situ) PMID:18480160
- myl2a (myosin, light chain 2a, regulatory, cardiac, slow): (Larval:Protruding-mouth, RNA in situ) PMID:29738878
- actn3b (actinin alpha 3b): (Larval:Day 5, RNA in situ) PMID:22253474
- tnni1b (troponin I type 1b (skeletal, slow)): (Larval:Protruding-mouth, RNA in situ) PMID:19602390; (Larval:Day 4, RNA in situ) PMID:19602390

Structure: ventral intermandibularis posterior
Is a mandibular muscle that attaches Meckel's cartilage to the basihyal cartilage and functions in jaw opening.
Identifier: ZFA:0007048
Synonyms: intermandibularis posterior; ventral intermandibulari posterior
Parent terms: is a anatomical entity; is a muscle
